Organism: Xenopus laevis
Source: Alliance of Genome Resources disease annotations
Evidence codes: IEA electronic annotation

Associated genes (51):
- cd40lg.L (CD40 ligand (TNF superfamily, member 5, hyper-IgM syndrome) L homeolog): marker via orthology, IEA based on CD40LG (Hsa)
- cd40lg.S (CD40 ligand (TNF superfamily, member 5, hyper-IgM syndrome) S homeolog): marker via orthology, IEA based on CD40LG (Hsa)
- comt.2.S (catechol-O-methyltransferase gene 2 S homeolog): implicated via orthology, IEA based on COMT (Hsa)
- comt.L (catechol-O-methyltransferase L homeolog): implicated via orthology, IEA based on COMT (Hsa)
- comt.S (catechol-O-methyltransferase S homeolog): implicated via orthology, IEA based on COMT (Hsa)
- f12.L (coagulation factor 12 (Hageman factor) L homeolog): implicated via orthology, IEA based on F12 (Hsa)
- f13a1.L (coagulation factor XIII, A1 polypeptide L homeolog): implicated via orthology, IEA based on F13A1 (Hsa)
- f13a1.S (coagulation factor XIII, A1 polypeptide S homeolog): implicated via orthology, IEA based on F13A1 (Hsa)
- f2.L (coagulation factor II, thrombin L homeolog): implicated via orthology, IEA based on F2 (Hsa)
- f2.S (coagulation factor II, thrombin S homeolog): implicated via orthology, IEA based on F2 (Hsa)
- f3.L (coagulation factor III (thromboplastin, tissue factor) L homeolog): marker via orthology, IEA based on F3 (Hsa)
- f3.S (coagulation factor III (thromboplastin, tissue factor) S homeolog): marker via orthology, IEA based on F3 (Hsa)
- f5.L (coagulation factor V (proaccelerin, labile factor) L homeolog): implicated via orthology, IEA based on F5 (Hsa)
- f7.S (coagulation factor 7 (serum prothrombin conversion accelerator) S homeolog): implicated via orthology, IEA based on F7 (Hsa)
- fga.L (fibrinogen alpha chain L homeolog): implicated via orthology, IEA based on FGA (Hsa)
- fga.S (fibrinogen alpha chain S homeolog): implicated via orthology, IEA based on FGA (Hsa)
- fgb.L (fibrinogen beta chain L homeolog): implicated via orthology, IEA based on FGB (Hsa)
- fgb.S (fibrinogen beta chain S homeolog): implicated via orthology, IEA based on FGB (Hsa)
- gsn.L (gelsolin L homeolog): implicated via orthology, IEA based on GSN (Hsa)
- gsn.S (gelsolin S homeolog): implicated via orthology, IEA based on GSN (Hsa)
- habp2.L (hyaluronan binding protein 2 L homeolog): implicated via orthology, IEA based on HABP2 (Hsa)
- hrg.L (histidine rich glycoprotein L homeolog): implicated via orthology, IEA based on HRG (Hsa)
- il10.L (interleukin 10 L homeolog): implicated via orthology, IEA based on IL10 (Hsa)
- il10.S (interleukin 10 S homeolog): implicated via orthology, IEA based on IL10 (Hsa)
- itga2.L (integrin subunit alpha 2 L homeolog): implicated via orthology, IEA based on ITGA2 (Hsa)
- itgb3.L (integrin subunit beta 3 L homeolog): implicated via orthology, IEA based on ITGB3 (Hsa)
- jak2.L (Janus kinase 2 (a protein tyrosine kinase) L homeolog): implicated via orthology, IEA based on JAK2 (Hsa)
- jak2.S (Janus kinase 2 (a protein tyrosine kinase) S homeolog): implicated via orthology, IEA based on JAK2 (Hsa)
- mbl2.L (mannose binding lectin 2 L homeolog): implicated via orthology, IEA based on MBL2 (Hsa)
- mmp1.L (matrix metallopeptidase 1 L homeolog): implicated via orthology, IEA based on MMP1 (Hsa)
- mmp1.S (matrix metallopeptidase 1 S homeolog): implicated via orthology, IEA based on MMP1 (Hsa)
- mmp3.L (matrix metallopeptidase 3 L homeolog): implicated via orthology, IEA based on MMP3 (Hsa)
- mmp9.2.L (matrix metallopeptidase 9 gene 2 L homeolog): implicated via orthology, IEA based on MMP9 (Hsa)
- mmp9.2.S (matrix metallopeptidase 9 gene 2 S homeolog): implicated via orthology, IEA based on MMP9 (Hsa)
- mmp9.S (matrix metallopeptidase 9 gene 1 S homeolog): implicated via orthology, IEA based on MMP9 (Hsa)
- mthfr.L (methylenetetrahydrofolate reductase (NAD(P)H) L homeolog): implicated via orthology, IEA based on MTHFR (Hsa)
- mthfr.S (methylenetetrahydrofolate reductase (NAD(P)H) S homeolog): implicated via orthology, IEA based on MTHFR (Hsa)
- nos3.L (nitric oxide synthase 3 L homeolog): implicated via orthology, IEA based on NOS3 (Hsa)
- pecam1.L (platelet and endothelial cell adhesion molecule 1 L homeolog): implicated via orthology, IEA based on PECAM1 (Hsa)
- pecam1.S (platelet and endothelial cell adhesion molecule 1 S homeolog): implicated via orthology, IEA based on PECAM1 (Hsa)
- plat.L (plasminogen activator, tissue L homeolog): implicated via orthology, IEA based on PLAT (Hsa)
- proc.L (protein C, inactivator of coagulation factors Va and VIIIa L homeolog): implicated via orthology, IEA based on PROC (Hsa)
- proc.S (protein C, inactivator of coagulation factors Va and VIIIa S homeolog): implicated via orthology, IEA based on PROC (Hsa)
- pros1.L (protein S L homeolog): implicated via orthology, IEA based on PROS1 (Hsa)
- pros1.S (protein S S homeolog): implicated via orthology, IEA based on PROS1 (Hsa)
- serpinc1.L (serpin peptidase inhibitor, clade C (antithrombin), member 1 L homeolog): implicated via orthology, IEA based on SERPINC1 (Hsa)
- serpinc1.S (serpin peptidase inhibitor, clade C (antithrombin), member 1 S homeolog): implicated via orthology, IEA based on SERPINC1 (Hsa)
- serpine1.L (serpin peptidase inhibitor, clade E (nexin, plasminogen activator inhibitor type 1), member 1 L homeolog): implicated via orthology, IEA based on SERPINE1 (Hsa) | marker via orthology, IEA based on SERPINE1 (Hsa)
- serpine1.S (serpin peptidase inhibitor, clade E (nexin, plasminogen activator inhibitor type 1), member 1 S homeolog): implicated via orthology, IEA based on SERPINE1 (Hsa) | marker via orthology, IEA based on SERPINE1 (Hsa)
- serpinf1.L (serpin peptidase inhibitor, clade F (alpha-2 antiplasmin, pigment epithelium derived factor), member 1 L homeolog): implicated via orthology, IEA based on SERPINF1 (Hsa)
- vtn.L (vitronectin L homeolog): implicated via orthology, IEA based on VTN (Hsa)

Further genes annotated to more specific terms (15):
apoa1.L, apoa1.S, crp.2.L, crp.2.S, crp.4.L, crp.L, gpx3.L, gpx3.S, igf1r.L, igf1r.S, kl.L, kl.S, mmp2.S, serpind1.L, serpind1.S

Disease: thrombosis
A vascular disease caused by the formation of a blood clot inside a blood vessel, obstructing the flow of blood through the circulatory system.
Identifier: DOID:0060903
Synonyms: Blood Clot; Blood Clots; Thromboses; Thrombus
Parent terms: is a vascular disease; is a Embolism and Thrombosis
Child terms with annotated genes: heparin cofactor II deficiency (2); Venous Thrombosis (22); Intracranial Embolism and Thrombosis (6)
